Relations of Homo sapiens ADCK2 in curated interaction databases, through Pathway Commons

ADCK2 interacts with ALDH3A2 (IntAct/BioGRID) [PMID 32707033]; AMFR (IntAct/BioGRID) [PMID 32707033]; APOO (BioGRID) [PMID 32877691]; ATP1A1 (IntAct/BioGRID) [PMID 32707033]; ATP2A2 (IntAct/BioGRID) [PMID 32707033]; ATP5PB (IntAct/BioGRID) [PMID 32707033]; BAG5 (IntAct/BioGRID) [PMID 32707033]; BAG6 (IntAct/BioGRID) [PMID 32707033]; BCAP31 (IntAct/BioGRID) [PMID 32707033]; BRI3BP (IntAct/BioGRID) [PMID 32707033]; C3orf52 (BioGRID) [PMID 33961781]; CANX (IntAct/BioGRID) [PMID 32707033]; CD3D (BioGRID) [PMID 33961781]; CLPB (IntAct/BioGRID) [PMID 27499296, 32707033]; CLRN2 (BioGRID) [PMID 33961781]; COQ8A (IntAct/BioGRID) [PMID 32707033]; COX4I1 (BioGRID) [PMID 34079125]; DDOST (IntAct/BioGRID) [PMID 32707033]; DGKE (IntAct/BioGRID) [PMID 32707033]; DIABLO (BioGRID) [PMID 32877691]; DNAJB1 (IntAct/BioGRID) [PMID 32707033]; DNAJC7 (IntAct/BioGRID) [PMID 32707033]; ESYT1 (IntAct/BioGRID) [PMID 32707033]; FANCD2 (IntAct/BioGRID) [PMID 32707033]; FKBP8 (IntAct/BioGRID) [PMID 32707033].
ADCK2 interacts with GPI (BioGRID) [PMID 27499296]; GPR182 (BioGRID) [PMID 33961781]; HAX1 (IntAct/BioGRID) [PMID 32707033]; HCK (IntAct/BioGRID) [PMID 32707033]; HSD17B12 (IntAct/BioGRID) [PMID 32707033]; HTRA2 (IntAct/BioGRID) [PMID 31617661]; IL17RC (IntAct/BioGRID) [PMID 28514442, 33961781]; ILVBL (IntAct/BioGRID) [PMID 32707033]; IMMP1L (IntAct/BioGRID) [PMID 31617661]; IMMP2L (IntAct/BioGRID) [PMID 31617661]; KCNA2 (BioGRID) [PMID 33961781]; KCNA5 (IntAct/BioGRID) [PMID 28514442, 33961781]; KCNMB3 (BioGRID) [PMID 33961781]; LPCAT1 (IntAct/BioGRID) [PMID 32707033]; LRRC8B (IntAct/BioGRID) [PMID 28514442, 33961781]; LYN (IntAct/BioGRID) [PMID 32707033]; MARCHF4 (BioGRID) [PMID 33961781]; MRPL22 (BioGRID) [PMID 27499296]; MTARC1 (IntAct/BioGRID) [PMID 32707033]; MTDH (BioGRID) [PMID 22199357]; MYC (BioGRID) [PMID 35013218]; MYCN (BioGRID) [PMID 35013218]; NMUR2 (IntAct/BioGRID) [PMID 28514442, 33961781]; NR3C1 (BioGRID) [PMID 31182584]; NRDC (BioGRID) [PMID 27499296].
ADCK2 interacts with OMA1 (IntAct/BioGRID) [PMID 31617661]; PARL (IntAct/BioGRID) [PMID 31617661]; PCDHGC5 (BioGRID) [PMID 33961781]; PDK2 (BioGRID) [PMID 27499296]; PMPCB (BioGRID) [PMID 27499296]; PON2 (IntAct/BioGRID) [PMID 32707033]; PRKDC (IntAct/BioGRID) [PMID 32707033]; PRKN (BioGRID) [PMID 35256949]; PTCHD3 (BioGRID) [PMID 33961781]; RAB7A (IntAct/BioGRID) [PMID 32707033]; RHOT2 (IntAct/BioGRID) [PMID 32707033]; RNF5 (IntAct/BioGRID) [PMID 32707033]; SEC22B (IntAct/BioGRID) [PMID 32707033]; SEC61A1 (IntAct/BioGRID) [PMID 32707033]; SEC61A2 (IntAct/BioGRID) [PMID 32707033]; SFXN1 (BioGRID) [PMID 34079125]; SLC30A2 (BioGRID) [PMID 33961781]; SLC4A8 (IntAct/BioGRID) [PMID 28514442, 33961781]; ST13 (IntAct/BioGRID) [PMID 32707033]; STIP1 (IntAct/BioGRID) [PMID 32707033]; STOML2 (BioGRID) [PMID 27499296]; STUB1 (IntAct/BioGRID) [PMID 32707033]; TMCO3 (IntAct/BioGRID) [PMID 28514442, 33961781]; TMEM165 (IntAct/BioGRID) [PMID 32707033]; TRABD (IntAct/BioGRID) [PMID 32707033].
ADCK2 interacts with TTYH1 (BioGRID) [PMID 33961781]; YME1L1 (IntAct/BioGRID) [PMID 31617661]; YWHAQ (BioGRID) [PMID 15324660]; ZDHHC12 (BioGRID) [PMID 33961781]; ZNRF4 (IntAct/BioGRID) [PMID 28514442, 33961781].